chemical compound accumulation: increased (octanoic acid)
Saccharomyces cerevisiae S288C, Saccharomyces Genome Database phenotype annotations

Parent terms: is a chemical compound accumulation: increased

Genes whose perturbation gives this phenotype (2):
- KCS1 (inositol polyphosphate kinase KCS1): overexpression, classical genetics, increased octanoic acid titers in a strain containing fas1-R1834K to drive production of short-chain PMID:33979526
- FSH2 (putative serine hydrolase): overexpression, classical genetics, increased octanoic acid titers in a strain containing fas1-R1834K, to drive production of short-chai PMID:33979526
